Organism: Homo sapiens
Source: miEAA, GO Annotations indirect mature (part 1 of 2)

microRNAs (2552):
hsa-let-7a-2-3p, hsa-let-7a-3p, hsa-let-7a-5p, hsa-let-7b-3p, hsa-let-7b-5p, hsa-let-7c-3p, hsa-let-7c-5p, hsa-let-7d-3p, hsa-let-7d-5p, hsa-let-7e-3p, hsa-let-7e-5p, hsa-let-7f-1-3p, hsa-let-7f-2-3p, hsa-let-7f-5p, hsa-let-7g-3p, hsa-let-7g-5p, hsa-let-7i-3p, hsa-let-7i-5p, hsa-miR-1-3p, hsa-miR-1-5p, hsa-miR-100-3p, hsa-miR-100-5p, hsa-miR-101-3p, hsa-miR-101-5p, hsa-miR-103a-2-5p,
hsa-miR-103a-3p, hsa-miR-103b, hsa-miR-105-3p, hsa-miR-105-5p, hsa-miR-106a-3p, hsa-miR-106a-5p, hsa-miR-106b-3p, hsa-miR-106b-5p, hsa-miR-107, hsa-miR-10a-3p, hsa-miR-10a-5p, hsa-miR-10b-3p, hsa-miR-10b-5p, hsa-miR-1178-3p, hsa-miR-1178-5p, hsa-miR-1179, hsa-miR-1180-3p, hsa-miR-1180-5p, hsa-miR-1181, hsa-miR-1182, hsa-miR-1183, hsa-miR-1184, hsa-miR-1185-1-3p, hsa-miR-1185-2-3p, hsa-miR-1185-5p,
hsa-miR-1193, hsa-miR-1197, hsa-miR-1199-3p, hsa-miR-1199-5p, hsa-miR-1200, hsa-miR-1202, hsa-miR-1203, hsa-miR-1204, hsa-miR-1205, hsa-miR-1206, hsa-miR-1207-3p, hsa-miR-1207-5p, hsa-miR-1208, hsa-miR-122-3p, hsa-miR-122-5p, hsa-miR-1224-3p, hsa-miR-1224-5p, hsa-miR-1225-3p, hsa-miR-1225-5p, hsa-miR-1226-3p, hsa-miR-1226-5p, hsa-miR-1227-3p, hsa-miR-1227-5p, hsa-miR-1228-3p, hsa-miR-1228-5p,
hsa-miR-1229-3p, hsa-miR-1229-5p, hsa-miR-122b-3p, hsa-miR-122b-5p, hsa-miR-1231, hsa-miR-1233-3p, hsa-miR-1233-5p, hsa-miR-1234-3p, hsa-miR-1236-3p, hsa-miR-1236-5p, hsa-miR-1237-3p, hsa-miR-1237-5p, hsa-miR-1238-3p, hsa-miR-1238-5p, hsa-miR-124-3p, hsa-miR-124-5p, hsa-miR-1243, hsa-miR-1244, hsa-miR-1245a, hsa-miR-1245b-3p, hsa-miR-1245b-5p, hsa-miR-1246, hsa-miR-1247-3p, hsa-miR-1247-5p, hsa-miR-1248,
hsa-miR-1249-3p, hsa-miR-1249-5p, hsa-miR-1250-3p, hsa-miR-1250-5p, hsa-miR-1251-3p, hsa-miR-1251-5p, hsa-miR-1252-3p, hsa-miR-1252-5p, hsa-miR-1253, hsa-miR-1255a, hsa-miR-1255b-2-3p, hsa-miR-1255b-5p, hsa-miR-1256, hsa-miR-1257, hsa-miR-1258, hsa-miR-125a-3p, hsa-miR-125a-5p, hsa-miR-125b-1-3p, hsa-miR-125b-2-3p, hsa-miR-125b-5p, hsa-miR-126-3p, hsa-miR-126-5p, hsa-miR-1260a, hsa-miR-1260b, hsa-miR-1261,
hsa-miR-1262, hsa-miR-1263, hsa-miR-1264, hsa-miR-1265, hsa-miR-1266-3p, hsa-miR-1266-5p, hsa-miR-1267, hsa-miR-1268a, hsa-miR-1268b, hsa-miR-1269a, hsa-miR-1269b, hsa-miR-127-3p, hsa-miR-127-5p, hsa-miR-1270, hsa-miR-1271-3p, hsa-miR-1271-5p, hsa-miR-1272, hsa-miR-1273c, hsa-miR-1273h-3p, hsa-miR-1273h-5p, hsa-miR-1275, hsa-miR-1276, hsa-miR-1277-3p, hsa-miR-1277-5p, hsa-miR-1278,
hsa-miR-1279, hsa-miR-128-1-5p, hsa-miR-128-2-5p, hsa-miR-128-3p, hsa-miR-1281, hsa-miR-1282, hsa-miR-1283, hsa-miR-1284, hsa-miR-1285-3p, hsa-miR-1285-5p, hsa-miR-1286, hsa-miR-1287-3p, hsa-miR-1287-5p, hsa-miR-1288-3p, hsa-miR-1288-5p, hsa-miR-1289, hsa-miR-129-1-3p, hsa-miR-129-2-3p, hsa-miR-129-5p, hsa-miR-1290, hsa-miR-1291, hsa-miR-1292-3p, hsa-miR-1292-5p, hsa-miR-1293, hsa-miR-1294,
hsa-miR-1295a, hsa-miR-1295b-3p, hsa-miR-1295b-5p, hsa-miR-1296-3p, hsa-miR-1296-5p, hsa-miR-1297, hsa-miR-1298-3p, hsa-miR-1298-5p, hsa-miR-1299, hsa-miR-1301-3p, hsa-miR-1301-5p, hsa-miR-1302, hsa-miR-1303, hsa-miR-1304-3p, hsa-miR-1304-5p, hsa-miR-1305, hsa-miR-1306-3p, hsa-miR-1306-5p, hsa-miR-1307-3p, hsa-miR-130a-3p, hsa-miR-130a-5p, hsa-miR-130b-3p, hsa-miR-130b-5p, hsa-miR-132-3p, hsa-miR-132-5p,
hsa-miR-1321, hsa-miR-1322, hsa-miR-1323, hsa-miR-1324, hsa-miR-133a-3p, hsa-miR-133a-5p, hsa-miR-133b, hsa-miR-134-3p, hsa-miR-134-5p, hsa-miR-1343-3p, hsa-miR-1343-5p, hsa-miR-135a-3p, hsa-miR-135a-5p, hsa-miR-135b-3p, hsa-miR-135b-5p, hsa-miR-136-3p, hsa-miR-136-5p, hsa-miR-137-3p, hsa-miR-138-1-3p, hsa-miR-138-2-3p, hsa-miR-138-5p, hsa-miR-139-3p, hsa-miR-139-5p, hsa-miR-140-3p, hsa-miR-140-5p,
hsa-miR-141-3p, hsa-miR-141-5p, hsa-miR-142-3p, hsa-miR-142-5p, hsa-miR-143-3p, hsa-miR-143-5p, hsa-miR-144-3p, hsa-miR-144-5p, hsa-miR-145-3p, hsa-miR-145-5p, hsa-miR-1468-3p, hsa-miR-1468-5p, hsa-miR-1469, hsa-miR-146a-3p, hsa-miR-146a-5p, hsa-miR-146b-3p, hsa-miR-146b-5p, hsa-miR-1470, hsa-miR-1471, hsa-miR-147a, hsa-miR-147b-3p, hsa-miR-148a-3p, hsa-miR-148a-5p, hsa-miR-148b-3p, hsa-miR-148b-5p,
hsa-miR-149-3p, hsa-miR-149-5p, hsa-miR-150-3p, hsa-miR-150-5p, hsa-miR-151a-3p, hsa-miR-151a-5p, hsa-miR-151b, hsa-miR-152-3p, hsa-miR-152-5p, hsa-miR-153-3p, hsa-miR-153-5p, hsa-miR-1537-3p, hsa-miR-1537-5p, hsa-miR-1538, hsa-miR-1539, hsa-miR-154-3p, hsa-miR-154-5p, hsa-miR-155-3p, hsa-miR-155-5p, hsa-miR-1587, hsa-miR-15a-3p, hsa-miR-15a-5p, hsa-miR-15b-3p, hsa-miR-15b-5p, hsa-miR-16-1-3p,
hsa-miR-16-2-3p, hsa-miR-16-5p, hsa-miR-17-3p, hsa-miR-17-5p, hsa-miR-181a-2-3p, hsa-miR-181a-3p, hsa-miR-181a-5p, hsa-miR-181b-2-3p, hsa-miR-181b-3p, hsa-miR-181b-5p, hsa-miR-181c-3p, hsa-miR-181c-5p, hsa-miR-181d-3p, hsa-miR-181d-5p, hsa-miR-182-3p, hsa-miR-182-5p, hsa-miR-1825, hsa-miR-1827, hsa-miR-183-3p, hsa-miR-183-5p, hsa-miR-184, hsa-miR-185-3p, hsa-miR-185-5p, hsa-miR-186-3p, hsa-miR-186-5p,
hsa-miR-187-3p, hsa-miR-187-5p, hsa-miR-188-3p, hsa-miR-188-5p, hsa-miR-18a-3p, hsa-miR-18a-5p, hsa-miR-18b-3p, hsa-miR-18b-5p, hsa-miR-1908-3p, hsa-miR-1908-5p, hsa-miR-1909-3p, hsa-miR-1909-5p, hsa-miR-190a-3p, hsa-miR-190a-5p, hsa-miR-190b-5p, hsa-miR-191-3p, hsa-miR-191-5p, hsa-miR-1910-3p, hsa-miR-1910-5p, hsa-miR-1911-3p, hsa-miR-1911-5p, hsa-miR-1912-3p, hsa-miR-1913, hsa-miR-1914-3p, hsa-miR-1914-5p,
hsa-miR-1915-3p, hsa-miR-1915-5p, hsa-miR-192-3p, hsa-miR-192-5p, hsa-miR-193a-3p, hsa-miR-193a-5p, hsa-miR-193b-3p, hsa-miR-193b-5p, hsa-miR-194-3p, hsa-miR-194-5p, hsa-miR-195-3p, hsa-miR-195-5p, hsa-miR-196a-3p, hsa-miR-196a-5p, hsa-miR-196b-3p, hsa-miR-196b-5p, hsa-miR-197-3p, hsa-miR-197-5p, hsa-miR-1972, hsa-miR-1973, hsa-miR-1976, hsa-miR-198, hsa-miR-199a-3p, hsa-miR-199a-5p, hsa-miR-199b-3p,
hsa-miR-199b-5p, hsa-miR-19a-3p, hsa-miR-19a-5p, hsa-miR-19b-1-5p, hsa-miR-19b-2-5p, hsa-miR-19b-3p, hsa-miR-200a-3p, hsa-miR-200a-5p, hsa-miR-200b-3p, hsa-miR-200b-5p, hsa-miR-200c-3p, hsa-miR-200c-5p, hsa-miR-202-3p, hsa-miR-202-5p, hsa-miR-203a-3p, hsa-miR-203a-5p, hsa-miR-203b-3p, hsa-miR-203b-5p, hsa-miR-204-3p, hsa-miR-204-5p, hsa-miR-205-3p, hsa-miR-205-5p, hsa-miR-2052, hsa-miR-2053, hsa-miR-2054,
hsa-miR-206, hsa-miR-208a-3p, hsa-miR-208a-5p, hsa-miR-208b-3p, hsa-miR-208b-5p, hsa-miR-20a-3p, hsa-miR-20a-5p, hsa-miR-20b-3p, hsa-miR-20b-5p, hsa-miR-21-3p, hsa-miR-21-5p, hsa-miR-210-3p, hsa-miR-210-5p, hsa-miR-211-3p, hsa-miR-211-5p, hsa-miR-2110, hsa-miR-2113, hsa-miR-2114-3p, hsa-miR-2114-5p, hsa-miR-2115-3p, hsa-miR-2115-5p, hsa-miR-2116-3p, hsa-miR-2116-5p, hsa-miR-2117, hsa-miR-212-3p,
hsa-miR-212-5p, hsa-miR-214-3p, hsa-miR-214-5p, hsa-miR-215-3p, hsa-miR-215-5p, hsa-miR-216a-3p, hsa-miR-216a-5p, hsa-miR-216b-3p, hsa-miR-216b-5p, hsa-miR-217-5p, hsa-miR-218-1-3p, hsa-miR-218-2-3p, hsa-miR-218-5p, hsa-miR-219a-1-3p, hsa-miR-219a-2-3p, hsa-miR-219a-5p, hsa-miR-219b-3p, hsa-miR-219b-5p, hsa-miR-22-3p, hsa-miR-22-5p, hsa-miR-221-3p, hsa-miR-221-5p, hsa-miR-222-3p, hsa-miR-222-5p, hsa-miR-223-3p,
hsa-miR-223-5p, hsa-miR-224-3p, hsa-miR-224-5p, hsa-miR-2276-3p, hsa-miR-2276-5p, hsa-miR-2277-3p, hsa-miR-2277-5p, hsa-miR-2278, hsa-miR-2355-3p, hsa-miR-2355-5p, hsa-miR-2392, hsa-miR-23a-3p, hsa-miR-23a-5p, hsa-miR-23b-3p, hsa-miR-23b-5p, hsa-miR-23c, hsa-miR-24-1-5p, hsa-miR-24-2-5p, hsa-miR-24-3p, hsa-miR-2467-3p, hsa-miR-2467-5p, hsa-miR-25-3p, hsa-miR-25-5p, hsa-miR-2681-3p, hsa-miR-2681-5p,
hsa-miR-2682-3p, hsa-miR-2682-5p, hsa-miR-26a-1-3p, hsa-miR-26a-2-3p, hsa-miR-26a-5p, hsa-miR-26b-3p, hsa-miR-26b-5p, hsa-miR-27a-3p, hsa-miR-27a-5p, hsa-miR-27b-3p, hsa-miR-27b-5p, hsa-miR-28-3p, hsa-miR-28-5p, hsa-miR-2861, hsa-miR-2909, hsa-miR-296-3p, hsa-miR-296-5p, hsa-miR-297, hsa-miR-298, hsa-miR-299-3p, hsa-miR-299-5p, hsa-miR-29a-3p, hsa-miR-29a-5p, hsa-miR-29b-1-5p, hsa-miR-29b-2-5p,
hsa-miR-29b-3p, hsa-miR-29c-3p, hsa-miR-29c-5p, hsa-miR-300, hsa-miR-301a-3p, hsa-miR-301a-5p, hsa-miR-301b-3p, hsa-miR-301b-5p, hsa-miR-302a-3p, hsa-miR-302a-5p, hsa-miR-302b-3p, hsa-miR-302b-5p, hsa-miR-302c-3p, hsa-miR-302c-5p, hsa-miR-302d-3p, hsa-miR-302d-5p, hsa-miR-302e, hsa-miR-302f, hsa-miR-3064-3p, hsa-miR-3064-5p, hsa-miR-3065-3p, hsa-miR-3065-5p, hsa-miR-3074-3p, hsa-miR-3074-5p, hsa-miR-30a-3p,
hsa-miR-30a-5p, hsa-miR-30b-3p, hsa-miR-30b-5p, hsa-miR-30c-1-3p, hsa-miR-30c-2-3p, hsa-miR-30c-5p, hsa-miR-30d-3p, hsa-miR-30d-5p, hsa-miR-30e-3p, hsa-miR-30e-5p, hsa-miR-31-3p, hsa-miR-31-5p, hsa-miR-3115, hsa-miR-3116, hsa-miR-3117-3p, hsa-miR-3117-5p, hsa-miR-3118, hsa-miR-3119, hsa-miR-3120-3p, hsa-miR-3120-5p, hsa-miR-3121-3p, hsa-miR-3121-5p, hsa-miR-3122, hsa-miR-3123, hsa-miR-3124-3p,
hsa-miR-3125, hsa-miR-3126-3p, hsa-miR-3126-5p, hsa-miR-3127-3p, hsa-miR-3127-5p, hsa-miR-3128, hsa-miR-3129-3p, hsa-miR-3129-5p, hsa-miR-3130-3p, hsa-miR-3130-5p, hsa-miR-3131, hsa-miR-3132, hsa-miR-3133, hsa-miR-3134, hsa-miR-3135a, hsa-miR-3135b, hsa-miR-3136-3p, hsa-miR-3136-5p, hsa-miR-3137, hsa-miR-3138, hsa-miR-3139, hsa-miR-3140-3p, hsa-miR-3140-5p, hsa-miR-3141, hsa-miR-3142,
hsa-miR-3143, hsa-miR-3144-3p, hsa-miR-3144-5p, hsa-miR-3145-3p, hsa-miR-3145-5p, hsa-miR-3146, hsa-miR-3147, hsa-miR-3148, hsa-miR-3149, hsa-miR-3150a-3p, hsa-miR-3150a-5p, hsa-miR-3150b-3p, hsa-miR-3150b-5p, hsa-miR-3151-3p, hsa-miR-3151-5p, hsa-miR-3152-3p, hsa-miR-3152-5p, hsa-miR-3153, hsa-miR-3154, hsa-miR-3155a, hsa-miR-3155b, hsa-miR-3156-3p, hsa-miR-3156-5p, hsa-miR-3157-3p, hsa-miR-3157-5p,
hsa-miR-3158-3p, hsa-miR-3158-5p, hsa-miR-3159, hsa-miR-3160-3p, hsa-miR-3160-5p, hsa-miR-3161, hsa-miR-3162-3p, hsa-miR-3162-5p, hsa-miR-3163, hsa-miR-3164, hsa-miR-3165, hsa-miR-3166, hsa-miR-3167, hsa-miR-3168, hsa-miR-3169, hsa-miR-3170, hsa-miR-3171, hsa-miR-3173-3p, hsa-miR-3173-5p, hsa-miR-3174, hsa-miR-3175, hsa-miR-3176, hsa-miR-3177-3p, hsa-miR-3177-5p, hsa-miR-3178,
hsa-miR-3179, hsa-miR-3180, hsa-miR-3180-3p, hsa-miR-3180-5p, hsa-miR-3181, hsa-miR-3182, hsa-miR-3183, hsa-miR-3184-3p, hsa-miR-3184-5p, hsa-miR-3185, hsa-miR-3186-3p, hsa-miR-3186-5p, hsa-miR-3187-3p, hsa-miR-3187-5p, hsa-miR-3188, hsa-miR-3189-3p, hsa-miR-3189-5p, hsa-miR-3190-3p, hsa-miR-3190-5p, hsa-miR-3191-3p, hsa-miR-3191-5p, hsa-miR-3192-3p, hsa-miR-3192-5p, hsa-miR-3193, hsa-miR-3194-3p,
hsa-miR-3194-5p, hsa-miR-3195, hsa-miR-3196, hsa-miR-3197, hsa-miR-3198, hsa-miR-3199, hsa-miR-32-3p, hsa-miR-32-5p, hsa-miR-3200-3p, hsa-miR-3200-5p, hsa-miR-3201, hsa-miR-3202, hsa-miR-320a-3p, hsa-miR-320b, hsa-miR-320c, hsa-miR-320d, hsa-miR-320e, hsa-miR-323a-3p, hsa-miR-323a-5p, hsa-miR-323b-3p, hsa-miR-323b-5p, hsa-miR-324-3p, hsa-miR-324-5p, hsa-miR-325, hsa-miR-326,
hsa-miR-328-3p, hsa-miR-328-5p, hsa-miR-329-3p, hsa-miR-329-5p, hsa-miR-330-3p, hsa-miR-330-5p, hsa-miR-331-3p, hsa-miR-331-5p, hsa-miR-335-3p, hsa-miR-335-5p, hsa-miR-337-3p, hsa-miR-337-5p, hsa-miR-338-3p, hsa-miR-338-5p, hsa-miR-339-3p, hsa-miR-339-5p, hsa-miR-33a-3p, hsa-miR-33a-5p, hsa-miR-33b-3p, hsa-miR-33b-5p, hsa-miR-340-3p, hsa-miR-340-5p, hsa-miR-342-3p, hsa-miR-342-5p, hsa-miR-345-3p,
hsa-miR-345-5p, hsa-miR-346, hsa-miR-34a-3p, hsa-miR-34a-5p, hsa-miR-34b-3p, hsa-miR-34b-5p, hsa-miR-34c-3p, hsa-miR-34c-5p, hsa-miR-3529-3p, hsa-miR-3529-5p, hsa-miR-3605-3p, hsa-miR-3605-5p, hsa-miR-3606-3p, hsa-miR-3606-5p, hsa-miR-3609, hsa-miR-361-3p, hsa-miR-361-5p, hsa-miR-3611, hsa-miR-3612, hsa-miR-3613-3p, hsa-miR-3613-5p, hsa-miR-3614-3p, hsa-miR-3614-5p, hsa-miR-3615, hsa-miR-3616-3p,
hsa-miR-3616-5p, hsa-miR-3617-3p, hsa-miR-3617-5p, hsa-miR-3618, hsa-miR-3619-3p, hsa-miR-3619-5p, hsa-miR-362-3p, hsa-miR-362-5p, hsa-miR-3620-3p, hsa-miR-3620-5p, hsa-miR-3621, hsa-miR-3622a-3p, hsa-miR-3622a-5p, hsa-miR-3622b-3p, hsa-miR-3622b-5p, hsa-miR-363-3p, hsa-miR-363-5p, hsa-miR-3646, hsa-miR-3648, hsa-miR-3649, hsa-miR-3650, hsa-miR-3651, hsa-miR-3652, hsa-miR-3654, hsa-miR-3655,
hsa-miR-3657, hsa-miR-3658, hsa-miR-3659, hsa-miR-365a-3p, hsa-miR-365a-5p, hsa-miR-365b-3p, hsa-miR-365b-5p, hsa-miR-3660, hsa-miR-3661, hsa-miR-3662, hsa-miR-3663-3p, hsa-miR-3663-5p, hsa-miR-3664-3p, hsa-miR-3664-5p, hsa-miR-3665, hsa-miR-3666, hsa-miR-3667-3p, hsa-miR-3667-5p, hsa-miR-3668, hsa-miR-367-3p, hsa-miR-367-5p, hsa-miR-3670, hsa-miR-3671, hsa-miR-3672, hsa-miR-3674,
hsa-miR-3675-3p, hsa-miR-3675-5p, hsa-miR-3677-3p, hsa-miR-3677-5p, hsa-miR-3678-3p, hsa-miR-3678-5p, hsa-miR-3679-3p, hsa-miR-3679-5p, hsa-miR-3680-3p, hsa-miR-3680-5p, hsa-miR-3681-3p, hsa-miR-3681-5p, hsa-miR-3682-3p, hsa-miR-3682-5p, hsa-miR-3683, hsa-miR-3684, hsa-miR-3685, hsa-miR-3686, hsa-miR-3688-3p, hsa-miR-3688-5p, hsa-miR-3689a-3p, hsa-miR-3689a-5p, hsa-miR-3689b-3p, hsa-miR-3689b-5p, hsa-miR-3689c,
hsa-miR-3689d, hsa-miR-3689e, hsa-miR-3689f, hsa-miR-369-3p, hsa-miR-369-5p, hsa-miR-3690, hsa-miR-3691-3p, hsa-miR-3691-5p, hsa-miR-3692-3p, hsa-miR-3692-5p, hsa-miR-370-3p, hsa-miR-370-5p, hsa-miR-3713, hsa-miR-3714, hsa-miR-371a-3p, hsa-miR-371a-5p, hsa-miR-371b-3p, hsa-miR-371b-5p, hsa-miR-372-3p, hsa-miR-372-5p, hsa-miR-373-3p, hsa-miR-373-5p, hsa-miR-374a-3p, hsa-miR-374a-5p, hsa-miR-374b-3p,
hsa-miR-374b-5p, hsa-miR-374c-3p, hsa-miR-374c-5p, hsa-miR-375-3p, hsa-miR-376a-2-5p, hsa-miR-376a-3p, hsa-miR-376a-5p, hsa-miR-376b-3p, hsa-miR-376b-5p, hsa-miR-376c-3p, hsa-miR-376c-5p, hsa-miR-377-3p, hsa-miR-377-5p, hsa-miR-378a-3p, hsa-miR-378a-5p, hsa-miR-378b, hsa-miR-378c, hsa-miR-378d, hsa-miR-378e, hsa-miR-378f, hsa-miR-378g, hsa-miR-378h, hsa-miR-378i, hsa-miR-378j, hsa-miR-379-3p,
hsa-miR-379-5p, hsa-miR-380-3p, hsa-miR-380-5p, hsa-miR-381-3p, hsa-miR-381-5p, hsa-miR-382-3p, hsa-miR-382-5p, hsa-miR-383-3p, hsa-miR-383-5p, hsa-miR-384, hsa-miR-3907, hsa-miR-3908, hsa-miR-3909, hsa-miR-3910, hsa-miR-3911, hsa-miR-3912-3p, hsa-miR-3912-5p, hsa-miR-3913-3p, hsa-miR-3913-5p, hsa-miR-3914, hsa-miR-3915, hsa-miR-3916, hsa-miR-3917, hsa-miR-3918, hsa-miR-3919,
hsa-miR-3920, hsa-miR-3921, hsa-miR-3922-3p, hsa-miR-3922-5p, hsa-miR-3923, hsa-miR-3924, hsa-miR-3925-3p, hsa-miR-3925-5p, hsa-miR-3926, hsa-miR-3927-3p, hsa-miR-3927-5p, hsa-miR-3928-3p, hsa-miR-3928-5p, hsa-miR-3929, hsa-miR-3934-3p, hsa-miR-3934-5p, hsa-miR-3935, hsa-miR-3936, hsa-miR-3937, hsa-miR-3938, hsa-miR-3939, hsa-miR-3940-3p, hsa-miR-3940-5p, hsa-miR-3941, hsa-miR-3942-3p,
hsa-miR-3942-5p, hsa-miR-3943, hsa-miR-3944-3p, hsa-miR-3944-5p, hsa-miR-3945, hsa-miR-3960, hsa-miR-3972, hsa-miR-3973, hsa-miR-3974, hsa-miR-3975, hsa-miR-3976, hsa-miR-3977, hsa-miR-3978, hsa-miR-409-3p, hsa-miR-409-5p, hsa-miR-410-3p, hsa-miR-410-5p, hsa-miR-411-3p, hsa-miR-411-5p, hsa-miR-412-3p, hsa-miR-412-5p, hsa-miR-421, hsa-miR-422a, hsa-miR-423-3p, hsa-miR-423-5p,
hsa-miR-424-3p, hsa-miR-424-5p, hsa-miR-425-3p, hsa-miR-425-5p, hsa-miR-4251, hsa-miR-4252, hsa-miR-4253, hsa-miR-4254, hsa-miR-4255, hsa-miR-4256, hsa-miR-4257, hsa-miR-4258, hsa-miR-4259, hsa-miR-4260, hsa-miR-4261, hsa-miR-4262, hsa-miR-4263, hsa-miR-4264, hsa-miR-4265, hsa-miR-4266, hsa-miR-4267, hsa-miR-4268, hsa-miR-4269, hsa-miR-4270, hsa-miR-4271,
hsa-miR-4272, hsa-miR-4273, hsa-miR-4274, hsa-miR-4275, hsa-miR-4276, hsa-miR-4277, hsa-miR-4278, hsa-miR-4279, hsa-miR-4280, hsa-miR-4281, hsa-miR-4282, hsa-miR-4283, hsa-miR-4284, hsa-miR-4285, hsa-miR-4286, hsa-miR-4287, hsa-miR-4288, hsa-miR-4289, hsa-miR-429, hsa-miR-4290, hsa-miR-4291, hsa-miR-4292, hsa-miR-4293, hsa-miR-4294, hsa-miR-4295,
hsa-miR-4296, hsa-miR-4297, hsa-miR-4298, hsa-miR-4299, hsa-miR-4300, hsa-miR-4301, hsa-miR-4302, hsa-miR-4303, hsa-miR-4304, hsa-miR-4305, hsa-miR-4306, hsa-miR-4307, hsa-miR-4308, hsa-miR-4309, hsa-miR-431-3p, hsa-miR-431-5p, hsa-miR-4310, hsa-miR-4311, hsa-miR-4312, hsa-miR-4313, hsa-miR-4314, hsa-miR-4315, hsa-miR-4316, hsa-miR-4317, hsa-miR-4318,
hsa-miR-4319, hsa-miR-432-3p, hsa-miR-432-5p, hsa-miR-4320, hsa-miR-4321, hsa-miR-4322, hsa-miR-4323, hsa-miR-4324, hsa-miR-4325, hsa-miR-4326, hsa-miR-4327, hsa-miR-4328, hsa-miR-4329, hsa-miR-433-3p, hsa-miR-433-5p, hsa-miR-4330, hsa-miR-4418, hsa-miR-4420, hsa-miR-4421, hsa-miR-4422, hsa-miR-4423-3p, hsa-miR-4423-5p, hsa-miR-4424, hsa-miR-4425, hsa-miR-4426,
hsa-miR-4427, hsa-miR-4428, hsa-miR-4429, hsa-miR-4430, hsa-miR-4431, hsa-miR-4432, hsa-miR-4433a-3p, hsa-miR-4433a-5p, hsa-miR-4433b-3p, hsa-miR-4433b-5p, hsa-miR-4434, hsa-miR-4435, hsa-miR-4436a, hsa-miR-4436b-3p, hsa-miR-4436b-5p, hsa-miR-4437, hsa-miR-4438, hsa-miR-4439, hsa-miR-4440, hsa-miR-4441, hsa-miR-4442, hsa-miR-4443, hsa-miR-4444, hsa-miR-4445-3p, hsa-miR-4445-5p,
hsa-miR-4446-3p, hsa-miR-4446-5p, hsa-miR-4447, hsa-miR-4448, hsa-miR-4449, hsa-miR-4450, hsa-miR-4451, hsa-miR-4452, hsa-miR-4453, hsa-miR-4454, hsa-miR-4455, hsa-miR-4456, hsa-miR-4457, hsa-miR-4458, hsa-miR-4460, hsa-miR-4462, hsa-miR-4463, hsa-miR-4464, hsa-miR-4465, hsa-miR-4466, hsa-miR-4467, hsa-miR-4468, hsa-miR-4469, hsa-miR-4470, hsa-miR-4471,
hsa-miR-4472, hsa-miR-4473, hsa-miR-4474-3p, hsa-miR-4474-5p, hsa-miR-4475, hsa-miR-4476, hsa-miR-4477a, hsa-miR-4477b, hsa-miR-4478, hsa-miR-4479, hsa-miR-448, hsa-miR-4480, hsa-miR-4481, hsa-miR-4482-3p, hsa-miR-4482-5p, hsa-miR-4483, hsa-miR-4484, hsa-miR-4485-3p, hsa-miR-4485-5p, hsa-miR-4486, hsa-miR-4487, hsa-miR-4488, hsa-miR-4489, hsa-miR-4490, hsa-miR-4491,
hsa-miR-4492, hsa-miR-4493, hsa-miR-4494, hsa-miR-4495, hsa-miR-4496, hsa-miR-4497, hsa-miR-4498, hsa-miR-4499, hsa-miR-449a, hsa-miR-449b-3p, hsa-miR-449b-5p, hsa-miR-449c-3p, hsa-miR-449c-5p, hsa-miR-4500, hsa-miR-4501, hsa-miR-4502, hsa-miR-4503, hsa-miR-4504, hsa-miR-4505, hsa-miR-4506, hsa-miR-4507, hsa-miR-4508, hsa-miR-4509, hsa-miR-450a-1-3p, hsa-miR-450a-2-3p,
hsa-miR-450a-5p, hsa-miR-450b-3p, hsa-miR-450b-5p, hsa-miR-4510, hsa-miR-4511, hsa-miR-4512, hsa-miR-4513, hsa-miR-4514, hsa-miR-4515, hsa-miR-4516, hsa-miR-4517, hsa-miR-4518, hsa-miR-4519, hsa-miR-451a, hsa-miR-451b, hsa-miR-452-3p, hsa-miR-452-5p, hsa-miR-4520-2-3p, hsa-miR-4520-3p, hsa-miR-4521, hsa-miR-4522, hsa-miR-4523, hsa-miR-4524a-3p, hsa-miR-4524a-5p, hsa-miR-4524b-3p,
hsa-miR-4524b-5p, hsa-miR-4525, hsa-miR-4526, hsa-miR-4527, hsa-miR-4528, hsa-miR-4529-3p, hsa-miR-4529-5p, hsa-miR-4530, hsa-miR-4531, hsa-miR-4533, hsa-miR-4534, hsa-miR-4535, hsa-miR-4536-3p, hsa-miR-4536-5p, hsa-miR-4537, hsa-miR-4538, hsa-miR-4539, hsa-miR-454-3p, hsa-miR-454-5p, hsa-miR-4540, hsa-miR-455-3p, hsa-miR-455-5p, hsa-miR-4632-3p, hsa-miR-4632-5p, hsa-miR-4633-3p,
hsa-miR-4633-5p, hsa-miR-4634, hsa-miR-4635, hsa-miR-4636, hsa-miR-4637, hsa-miR-4638-3p, hsa-miR-4638-5p, hsa-miR-4639-3p, hsa-miR-4639-5p, hsa-miR-4640-3p, hsa-miR-4640-5p, hsa-miR-4641, hsa-miR-4642, hsa-miR-4643, hsa-miR-4644, hsa-miR-4645-3p, hsa-miR-4645-5p, hsa-miR-4646-3p, hsa-miR-4646-5p, hsa-miR-4647, hsa-miR-4648, hsa-miR-4649-3p, hsa-miR-4649-5p, hsa-miR-4650-3p, hsa-miR-4650-5p,
hsa-miR-4651, hsa-miR-4652-3p, hsa-miR-4652-5p, hsa-miR-4653-3p, hsa-miR-4653-5p, hsa-miR-4654, hsa-miR-4655-3p, hsa-miR-4655-5p, hsa-miR-4656, hsa-miR-4657, hsa-miR-4658, hsa-miR-4659a-3p, hsa-miR-4659a-5p, hsa-miR-4659b-3p, hsa-miR-4659b-5p, hsa-miR-466, hsa-miR-4660, hsa-miR-4661-3p, hsa-miR-4661-5p, hsa-miR-4662a-3p, hsa-miR-4662a-5p, hsa-miR-4662b, hsa-miR-4663, hsa-miR-4664-3p, hsa-miR-4664-5p,
hsa-miR-4665-3p, hsa-miR-4665-5p, hsa-miR-4666a-3p, hsa-miR-4666a-5p, hsa-miR-4666b, hsa-miR-4667-3p, hsa-miR-4667-5p, hsa-miR-4668-3p, hsa-miR-4668-5p, hsa-miR-4669, hsa-miR-4670-3p, hsa-miR-4670-5p, hsa-miR-4671-3p, hsa-miR-4671-5p, hsa-miR-4672, hsa-miR-4673, hsa-miR-4674, hsa-miR-4675, hsa-miR-4676-3p, hsa-miR-4676-5p, hsa-miR-4677-3p, hsa-miR-4677-5p, hsa-miR-4678, hsa-miR-4679, hsa-miR-4680-3p,
hsa-miR-4680-5p, hsa-miR-4681, hsa-miR-4682, hsa-miR-4683, hsa-miR-4684-3p, hsa-miR-4684-5p, hsa-miR-4685-3p, hsa-miR-4685-5p, hsa-miR-4686, hsa-miR-4687-3p, hsa-miR-4687-5p, hsa-miR-4688, hsa-miR-4689, hsa-miR-4690-3p, hsa-miR-4690-5p, hsa-miR-4691-3p, hsa-miR-4691-5p, hsa-miR-4692, hsa-miR-4693-3p, hsa-miR-4693-5p, hsa-miR-4694-3p, hsa-miR-4694-5p, hsa-miR-4695-3p, hsa-miR-4695-5p, hsa-miR-4696,
hsa-miR-4697-3p, hsa-miR-4697-5p, hsa-miR-4698, hsa-miR-4699-3p, hsa-miR-4699-5p, hsa-miR-4700-3p, hsa-miR-4700-5p, hsa-miR-4701-3p, hsa-miR-4701-5p, hsa-miR-4703-3p, hsa-miR-4703-5p, hsa-miR-4704-3p, hsa-miR-4704-5p, hsa-miR-4705, hsa-miR-4706, hsa-miR-4707-3p, hsa-miR-4707-5p, hsa-miR-4708-3p, hsa-miR-4708-5p, hsa-miR-4709-3p, hsa-miR-4709-5p, hsa-miR-4710, hsa-miR-4711-3p, hsa-miR-4711-5p, hsa-miR-4712-3p,
hsa-miR-4712-5p, hsa-miR-4713-3p, hsa-miR-4713-5p, hsa-miR-4714-3p, hsa-miR-4714-5p, hsa-miR-4715-3p, hsa-miR-4715-5p, hsa-miR-4716-3p, hsa-miR-4716-5p, hsa-miR-4717-3p, hsa-miR-4717-5p, hsa-miR-4718, hsa-miR-4719, hsa-miR-4720-3p, hsa-miR-4720-5p, hsa-miR-4721, hsa-miR-4722-3p, hsa-miR-4722-5p, hsa-miR-4723-3p, hsa-miR-4723-5p, hsa-miR-4724-3p, hsa-miR-4724-5p, hsa-miR-4725-3p, hsa-miR-4725-5p, hsa-miR-4726-3p

microRNA set: nucleus (GO:0005634)
